glycoprotein Ib-IX-V complex
Gallus gallus, Gene Ontology annotations

A transmembrane signaling receptor complex found exclusively on platelets. Involved in haemostasis and thrombosis where it aids blood coagulation.

Identifier: GO:1990779
Synonyms: CD42; GPIb-IX-V complex; GPIb-V-IX complex
Parent terms: is a glycoprotein complex; is a plasma membrane signaling receptor complex
Aspect: cellular component
Evidence codes: IEA electronic annotation

Genes annotated directly (2):
- GP5 (glycoprotein V platelet): part of, IEA
- GP9 (glycoprotein IX platelet): part of, IEA
